Organism: Rattus norvegicus
Source: Rat Genome Database, Mammalian Phenotype annotations

Genes whose perturbation gives this phenotype (1):
- Gla (galactosidase, alpha): PMID:34320241; PMID:34541380

Phenotype: lysosomal protein accumulation
buildup of protein in the lysosome
Identifier: MP:0005059
Parent terms: is a abnormal lysosome physiology
